# SKF-62604

Organism: Homo sapiens
Source: DSigDB
Evidence: PubChem bioassay activity

Targets (1):
- YES1 (YES proto-oncogene 1, Src family tyrosine kinase): Potency 23.1881 uM
